Organism: Canis lupus familiaris
Source: Gene Ontology annotations
Aspect: biological process
Evidence codes: IEA electronic annotation; ISS sequence or structural similarity

Genes annotated directly (1):
- CD40LG (CD40 ligand): involved in, ISS; IEA

Genes annotated directly: involved in, IEA (8):
RASGRP1, VAV1, NFKBIZ, CD79A, PTPRC, CD180, CTPS1, CD70

Further genes annotated to more specific terms (2):
- CD19 (CD19 molecule)
- GAPT (GRB2 binding adaptor protein, transmembrane)

GO term: B cell proliferation
The expansion of a B cell population by cell division. Follows B cell activation.
Identifier: GO:0042100
Synonyms: B lymphocyte proliferation; B-cell proliferation; B-lymphocyte proliferation
Parent terms: is a B cell activation; is a lymphocyte proliferation
Child terms with annotated genes: B cell proliferation involved in immune response (3)
